formimidoyltetrahydrofolate cyclodeaminase activity
Mus musculus, Gene Ontology annotations

Catalysis of the reaction: 5-formimidoyltetrahydrofolate + 2 H+ = 5,10-methenyltetrahydrofolate + NH4.

Identifier: GO:0030412
Parent terms: is a ammonia-lyase activity
Aspect: molecular function
Evidence codes: IBA biological aspect of ancestor; IEA electronic annotation; ISO sequence orthology; TAS traceable author statement

Genes annotated directly (1):
- Ftcd (formiminotransferase cyclodeaminase): enables, TAS PMID:10773664; IEA; IBA; ISO
